Organism: Canis lupus familiaris
Source: Gene Ontology annotations
Aspect: molecular function
Evidence codes: IEA electronic annotation

Genes annotated directly (1):
- GRIK5: contributes to, IEA

Genes annotated directly: enables, IEA (5):
GRIA2, GRIA3, GRIK2, GRIK3, GRIN2D

Further genes annotated to more specific terms (9):
GRIA1, GRIN3A, GRIN2B, GRIN3B, GRIN2C, GRIN2A, GRIN1, GRID2, GRID1

GO term: glutamate-gated receptor activity
Catalysis of the transmembrane transfer of an ion by a channel that opens when glutamate has been bound by the channel complex or one of its constituent parts.
Identifier: GO:0004970
Synonyms: ionotropic glutamate receptor activity
Parent terms: is a dicarboxylic acid transmembrane transporter activity; is a glutamate receptor activity; is a amino acid transmembrane transporter activity; is a transmitter-gated monoatomic ion channel activity
Child terms with annotated genes: AMPA glutamate receptor activity (4); NMDA glutamate receptor activity (7); kainate selective glutamate receptor activity (3); glutamate-gated calcium ion channel activity (6)
